# Gout

Organism: Homo sapiens
Source: Enrichr library PhenGenI Association 2021
Set type: genes mapped to variants associated with a trait
Resource: https://www.ncbi.nlm.nih.gov/gap/phegeni

Genes (76):
ABCA1, ABCC8, ABCC9, ABCG1, ABCG2, AGBL4, ALX4, ASIC2, ATP1A4, BCAS3, BDKRB2, CDKN2AIP, CFTR, CLDN24, CNIH2, CNTLN, CTBP2P3, CUX2, CYB5AP4, CYP2C8, CYP2E1, FAT1, FGFR2, FSTL4, FTHL17,
GCKR, GRID2, GRIK2, H4C5, HGF, HMGN1P31, JAZF1, KCNQ1, KRT18P3, LHFPL3, LINC00907, LINC01258, LOC102724766, LRTM1, MAGEA13P, MAP3K11, MRPS33P2, MRPS36P2, MYL2, NIPAL1, NRXN2, OR13C3, OR13C8, PDE1C, PKD2,
PPARD, PPARGC1A, PRKCA, PTPRD, RARB, RBFOX1, RELN, RNA5SP271, SHLD2, SLC13A3, SLC17A1, SLC22A1, SLC22A11, SLC2A9, SLC67A1-AS, SSTR1, TAB3, TLL1, TMSB4XP8, TPST1, TRPA1, TTC6, VDR, WNT5A, WNT5B,
ZFYVE9P1
